Organism: Mus musculus
Source: miEAA, GO Annotations indirect mature

microRNAs (48):
mmu-miR-343, mmu-miR-410-3p, mmu-miR-495-3p, mmu-miR-210-3p, mmu-miR-466k, mmu-miR-146a-5p, mmu-miR-29c-3p, mmu-miR-467f, mmu-miR-669f-3p, mmu-miR-1192, mmu-miR-694, mmu-miR-26a-5p, mmu-miR-15a-5p, mmu-miR-758-3p, mmu-miR-155-5p, mmu-miR-133a-3p, mmu-miR-466a-3p, mmu-miR-320-3p, mmu-miR-344d-3p, mmu-miR-466e-3p, mmu-miR-124-3p, mmu-miR-181a-5p, mmu-miR-344e-3p, mmu-miR-3102-5p, mmu-miR-703,
mmu-miR-125b-5p, mmu-miR-466d-3p, mmu-let-7b-5p, mmu-miR-149-5p, mmu-miR-466i-5p, mmu-miR-466l-5p, mmu-miR-297a-5p, mmu-miR-467g, mmu-miR-297b-3p, mmu-miR-324-3p, mmu-let-7e-5p, mmu-miR-1968-5p, mmu-miR-362-5p, mmu-miR-669m-3p, mmu-miR-21a-5p, mmu-miR-17-5p, mmu-miR-466d-5p, mmu-miR-381-3p, mmu-miR-206-3p, mmu-miR-875-3p, mmu-miR-466f-3p, mmu-miR-466n-3p, mmu-miR-539-3p

microRNA set: negative regulation of fibroblast growth factor receptor signaling pathway (GO:0040037)
